Organism: Mus musculus
Source: CellMarker 2.0
Tissue: Ventromedial hypothalamus (VMHvl)
Condition: normal

Marker genes (1):
- Mustn1 (musculoskeletal, embryonic nuclear protein 1): experiment (PMID 31626771)

Cell type: Mural cell, Ventromedial hypothalamus (VMHvl)
Cell Ontology: CL:0008034
Papers: Multimodal Analysis of Cell Types in a Hypothalamic Node Controlling Social Behavior. Cell 2019 (PMID 31626771)
